Compound: DIPYRIDYL
Species: Homo sapiens
Database: Probes & Drugs

Targets (13):
- CCR8 (C-C motif chemokine receptor 8): cellular pActivity 4.39
- KDM4E (lysine demethylase 4E): biochemical pActivity 4.47
- DOHH (deoxyhypusine hydroxylase): biochemical pActivity 5.3
- BLM (BLM RecQ like helicase): biochemical pActivity 7.85
- FBXO3 (F-box protein 3): biochemical pActivity 4.35
- METAP1 (methionyl aminopeptidase 1): biochemical pActivity 6.5
- CCR1 (C-C motif chemokine receptor 1): cellular pActivity 4.48
- POLB (DNA polymerase beta): biochemical pActivity 4.05
- HIF1A (hypoxia inducible factor 1 subunit alpha): biochemical pActivity 4.38; cellular pActivity 4.38
- CYP1A2 (cytochrome P450 family 1 subfamily A member 2): biochemical pActivity 4.6
- P4HTM (prolyl 4-hydroxylase, transmembrane): biochemical pActivity 4.47
- LMNA (lamin A/C): biochemical pActivity 6.38
- CCR5 (C-C motif chemokine receptor 5): cellular pActivity 4.4
